Organism: Schizosaccharomyces pombe
Source: Gene Ontology annotations
Aspect: biological process
Evidence codes: IBA biological aspect of ancestor; IEA electronic annotation; NAS non-traceable author statement

Genes annotated directly (4):
- ndc80 (protein Ndc80): involved in, NAS PMID:15728720
- nuf2 (protein Nuf2): involved in, NAS PMID:15728720
- spc24 (protein Spc24): involved in, NAS PMID:15728720; IBA
- spc25 (Ndc80 complex subunit Spc25): involved in, NAS PMID:15728720; IEA; IBA

Genes annotated directly: involved in, IEA (5):
- cnp3 (centromere protein)
- mis13 (MIS12/MIND complex Mis13/Dsn1)
- mis15 (kinetochore protein Mis15)
- pli1 (SUMO E3 ligase Pli1)
- psm3 (cohesin subunit Psm3)

Genes annotated directly: involved in, IBA (8):
- cnl2 (centromere localized protein Cnl2)
- cnp20 (centromere receptor protein cnp20)
- dis2 (type 1 serine/threonine-protein phosphatase catalytic subunit Dis2)
- fin1 (NIMA-like serine/threonine protein kinase Fin1)
- mph1 (dual-specificity protein kinase Mph1)
- nnf1 (MIS12/MIND complex subunit Nnf1)
- top1 (DNA topoisomerase I)
- wip1 (CENP-W family protein Wip1)

Complexes and other annotated entities (1):
- Ndc80 complex: involved in, NAS PMID:15728720

Further genes annotated to more specific terms (112):
alp14, alp16, alp4, alp6, alp7, apc14, apc5, ark1, ase1, ask1, bir1, bqt1, bqt2, bqt3, bqt4, bub1, bub3, cam1, ccq1, cdc13, cdc2, clp1, cnd1, cnd2, cnd3,
cnp1, csi1, csm1, cut1, cut14, cut2, cut20, cut3, cut4, cut7, dad1, dad2, dad3, dad4, dad5, dam1, dhc1, dis1, dlc1, duo1, fta7, gfh1, gtb1, hhp1, hhp2,
hht1, hht2, hht3, hrk1, hta1, hta2, klp2, klp5, klp6, klp9, kms1, mad1, mal3, mcp6, mde4, meu13, mis12, mis14, mis20, mis4, mis6, moa1, mod21, msd1, mzt1,
nbl1, nda3, nsk1, nuc2, paa1, par1, pcp1, pds5, peg1, pic1, pkl1, plo1, ppa2, ppc89, rad21, rad31, raf1, rap1, rec11, rec12, rec7, rec8, rik1, sad1, sgo1,
sgo2, sos7, spc19, spc34, spc7, spo4, spo6, swi6, taz1, top2, wdr8, wpl1

GO term: chromosome segregation
The process in which genetic material, in the form of chromosomes, is organized into specific structures and then physically separated and apportioned to two or more sets. In eukaryotes, chromosome segregation begins with the condensation of chromosomes, includes chromosome separation, and ends when chromosomes have completed movement to the spindle poles.
Identifier: GO:0007059
Synonyms: chromosome division
Parent terms: is a cell cycle process
Child terms with annotated genes: spindle assembly (26); chromosome separation (9); nuclear chromosome segregation (123)
